Gene set: TG(15:0/20:4(5Z,8Z,11Z,14Z)/22:6(4Z,7Z,10Z,13Z,16Z,19Z))
Species: Homo sapiens
Database: Harmonizome dataset HMDB Metabolites of Enzymes
Link: http://www.hmdb.ca/metabolites/HMDB43538
Set type: metabolite
Association: protein-metabolite associations by manual literature curation
Measurement: association by literature curation

Genes (34):
MOGAT1, CPT2, CES1, APOA1, PNLIP, MGLL, MTTP, PLB1, APOB, DGAT2, CETP, LIPE, PNPLA3, DGAT1, LIPC, CD36, APOC3, CPT1B, CPT1A, PNLIPRP1, P4HB, APOE, APOA5, CEL, LPL,
PNLIPRP2, LIPG, LIPF, MOGAT2, MOGAT3, APOA4, PNPLA4, LIPA, SLC27A1
